# VPS26AP1

Organism: Homo sapiens
Source: miEAA, NPInter mature

microRNAs (7):
- hsa-miR-5590-3p
- hsa-miR-6088
- hsa-miR-143-3p
- hsa-miR-4770
- hsa-miR-136-3p
- hsa-miR-340-5p
- hsa-miR-142-3p
